# aril

Organism: Homo sapiens
Source: Harmonizome dataset TISSUES Text-mining Tissue Protein Expression Evidence Scores
Set type: tissue
Association: protein-tissue associations from automated text-mining of biomedical literature
Measurement: association by text-mining

An exterior covering or appendage of some seeds (as of the yew) that develops after fertilization as an outgrowth from the ovule stalk. (BRENDA Tissue and Enzyme Source Ontology, BTO_0004048)

Genes (15):
NDUFAF6, MATK, RPS16, CYB5A, C1S, CALCOCO2, GSTA3, GSTA4, GSTA2, GSTA1, AIRE, CR1, STAT1, MMP1, GSR
